Relations of Homo sapiens SLC25A23 in MSigDB transcription factor motif sets, through Pathway Commons

SLC25A23 has its expression controlled by EGR1; JUN; MAZ; SP1; SPZ1; TCF3; TFCP2; ZEB1.